Organism: Homo sapiens
Source: Enrichr library DisGeNET
Set type: genes associated with a disease
Resource: https://www.disgenet.org

Genes (68):
RPL18 AHSA1 THPO LONP1 SBDS LEP DBA2 FLI1 RPL31 RPL15 BAMBI RPSA CD38 IL3 TSC1 RPL27 XRS RPL35A RPS28 GRAP2 RPS17 PIM1 RNF19A ADA RPS26
PRMT3 CRK MAPK1 TRIM27 KITLG TP53 RPL11 RPL26 RPS19 RPS21 RPS24 DIPK1A RPL35 FLVCR1 SERPINE1 FPR2 IL1B LRPAP1 RPS27 RPL5 CSF2 GATA1 LEFTY1 POLDIP2 TNF
CSDE1 TSR2 SMAD4 COL3A1 RPS14 EPO TFRC CD34 MAPK14 TEC RPS29 KLF1 RMRP RPS7 MAPK8 RPS10 LPIN2 AIMP2

Set: Anemia, Diamond-Blackfan
